Kinase: STK39 (serine/threonine kinase 39)
Species: Homo sapiens
Database: KEA3, PhosphoSitePlus 2021 library
Content: substrates from PhosphoSitePlus

Substrates (8):
SLC12A6, SLC12A7, SLC4A4, SLC12A2, SLC12A1, SLC12A4, SLC12A5, SLC12A3
